Gene set: rhomboid
Species: Homo sapiens
Database: Harmonizome dataset GeneRIF Biological Term Annotations
Set type: biological term
Association: gene-biological term associations from literature-supported statements describing functions of genes
Measurement: association by literature curation

Genes (7):
- EGFR (epidermal growth factor receptor)
- PARL (presenilin associated rhomboid like)
- STEAP3 (STEAP3 metalloreductase)
- SPPL3 (signal peptide peptidase like 3)
- PGAM5 (PGAM family member 5, mitochondrial serine/threonine protein phosphatase)
- MTOR (mechanistic target of rapamycin kinase)
- L3MBTL2 (L3MBTL histone methyl-lysine binding protein 2)
